Organism: Homo sapiens
Source: Enrichr library Rummagene signatures
Set type: gene sets mined from supplementary tables of open-access papers
Resource: https://rummagene.com/

Labelled down (443):
ABCA7, ABCB4, ABCB9, ABI3BP, ACBD7, ACKR3, ACP3, ACSL4, ADAM19, ADCY6, ADGRB3, ADGRE1, AGBL4, AGMAT, AKAP7, AKR1C1, AKR1C2, AKR1C3, AKR1C4, ALPK2, ALPK3, AMACR, ANGPT1, ANK1, ANKRD34C,
ANKRD37, ANKRD6, ANKS1B, ANO5, AOAH, APOL1, APOL2, APOL3, APOL4, AQP9, ARHGEF10L, ARMCX2, ASPA, ATF7IP2, ATP1B1, ATP2A3, BBOX1, BCHE, BDNF, BHLHE22, BLVRB, BMF, BMP2, CABP1, CACNA1D,
CAMSAP3, CARD11, CC2D2B, CCDC198, CCL20, CCL22, CCR4, CCR8, CD109, CD22, CD300A, CD93, CDH12, CDH26, CDH8, CFAP20DC, CFAP47, CISH, CLDN1, CLDN16, CLVS1, COL25A1, COLEC10, CORO1A, COTL1,
CPED1, CPNE4, CPXM2, CR2, CRACDL, CROCC, CRPPA, CST3, CSTA, CTNNA3, CTNND2, CXCL10, CXCR4, DCAF8L1, DCAF8L2, DCT, DENND1C, DENND3, DEPTOR, DFFB, DGAT2, DHCR7, DMRT2, DNASE2, DOCK6,
DSCAM, DSCAML1, EDA, EDN1, EEIG2, EML6, ENPP2, EPB41L4A, EPOR, ERC1, ESR2, EYA2, EZR, F13A1, F5, FAAH, FAM135B, FARP1, FAT4, FBN2, FCRL2, FGF2, FGGY, FILIP1, FLRT3,
FMO3, FOXN3, FRAT2, FREM2, FSCN1, FSTL5, GALNT10, GAREM1, GARIN1B, GAS2, GCH1, GCHFR, GEM, GNG2, GPNMB, GPR15LG, GPR174, GPR183, GRIN2B, GRM5, GSDME, GSN, GULP1, H2BC26, HDAC4,
HECW2, HES7, HK1, HLA-DQA1, HLA-DQA2, HLA-DQB1, HLA-DQB2, HLA-DRB1, HLA-DRB3, HLA-DRB4, HLA-DRB5, HLTF, HOXB7, HPGD, HPSE2, HS3ST4, HS6ST3, HUNK, IDH2, IER2, IGSF3, IL17RB, IL19, IL1R1, IL1RAPL2,
IL6R, IL7R, ILDR2, INPP5J, ITGAL, IVL, JCHAIN, JPH4, JSRP1, JUN, JUP, KATNAL2, KCNA2, KCNC2, KCNH5, KCNJ2, KCNK2, KDM3A, KHDRBS2, KIAA0319, KIF16B, KIFBP, KLHL1, KLHL4, KLK1,
LAMB3, LAX1, LGALS1, LGR4, LIPH, LIPN, LMO3, LNX1, LPIN1, LRIG1, LRRC31, LRRC32, LRRC63, LRRC9, LRRIQ1, LRRTM4, LURAP1L, LUZP2, LY9, LYPD6B, MACROD2, MALRD1, MAOA, MAP3K7CL, MCTP2,
MEGF9, MEIOSIN, MINAR2, MKRN3, MLF1, MLKL, MOCS1, MPP1, MTARC1, MYBL1, MYCN, MYLIP, MYO1G, MYO5B, MYO7B, MYRIP, NCF2, NCKAP5, NEIL2, NHSL1, NKAIN2, NLGN1, NMT2, NOL4L, NPAS3,
NR1H4, NRG3, NRXN2, NT5E, NTRK2, NUDT8, NYAP2, OBSCN, OGFRL1, OLAH, OPN3, OSBPL6, OTULINL, P2RY1, PDE1A, PDE4D, PDE5A, PDE8B, PDLIM7, PDZRN4, PECAM1, PFKFB4, PGM5, PHEX, PHLDB2,
PIGR, PLA2G4E, PLCB3, PLEKHA5, PLEKHF1, PLIN3, PLXDC2, PPFIBP2, PPP1R3A, PRICKLE2, PROS1, PRR14L, PTGFR, PTPDC1, PTPN14, PTPRB, PTPRM, PTPRR, PTX3, PVR, RAB3D, RAI14, RALGPS2, RANBP2, RASAL3,
RASGRP1, RASSF4, RGS1, RGS14, RGS16, RGS22, RGS5, RGS6, RGS9, RIT2, RNF128, RRAGD, S1PR4, SAMD4A, SASH1, SCIMP, SELL, SELP, SEMA3D, SEMA6A, SEPTIN1, SERPINB2, SERPINE2, SFRP1, SFXN4,
SGK1, SH3D19, SLC10A2, SLC16A10, SLC1A1, SLC22A23, SLC25A13, SLC25A21, SLC2A4, SLC35F4, SLC37A2, SLC44A2, SLC45A2, SLC45A3, SLC5A12, SLC6A6, SLCO2B1, SLIT2, SLITRK6, SMPDL3A, SNX7, SOCS3, SOWAHC, SOX5, SOX6,
SPARC, SPART, SPATA16, SPC24, SPOCK1, SPON1, SRGAP3, SSUH2, SSX1, SSX2, SSX2B, SSX3, SSX4, SSX4B, SSX5, SSX6P, SSX7, SSX8P, SSX9P, ST8SIA1, STAG3, STK31, STON1, STON1-GTF2A1L, STRA6,
SULF2, SUSD3, SWSAP1, SYNPO, SYTL2, TBC1D8B, TBXAS1, TCEAL9, TENT5A, TEX19, TFF2, TGFBR3, TIE1, TIMD4, TLCD1, TLE6, TLN2, TM7SF2, TMEM273, TMEM74, TMOD2, TNFRSF11A, TNFRSF19, TNFSF14, TNIP3,
TPM4, TRAF3IP3, TRAM2, TRAT1, TREML2, TRIM71, TSPAN7, TSPAN8, TTC9, TUBB4A, UGT2B10, UGT2B11, UGT2B15, UGT2B17, UGT2B28, UGT2B4, UGT2B7, ULK2, UPB1, UPP1, VASH2, VAV1, VCAM1, VCAN, VCL,
VSIR, WWTR1, ZBTB32, ZC3H6, ZC4H2, ZDHHC23, ZFP92, ZFYVE9, ZMYM1, ZNF25, ZNF354B, ZNF358, ZNF423, ZNF629, ZNF648, ZNF711, ZNF880, ZSWIM4

Gene list: PMC9586123-peerj-10-13986-s002.xlsx-DOWN FC1 5 Tat Vs control-ensID
Study: PMC9586123
